GO0016740 transferase activity
Mus musculus, miEAA, miRWalk GO mature

microRNAs (83):
mmu-let-7b-5p, mmu-mir-100, mmu-miR-101a-3p, mmu-miR-103-3p, mmu-miR-106a-5p, mmu-miR-106b-5p, mmu-miR-122-5p, mmu-miR-124-3p, mmu-miR-125b-5p, mmu-miR-133a-3p, mmu-miR-134-5p, mmu-miR-136-5p, mmu-mir-137, mmu-miR-137-3p, mmu-miR-140-5p, mmu-miR-141-3p, mmu-miR-143-3p, mmu-miR-145a-5p, mmu-miR-146a-5p, mmu-miR-148a-3p, mmu-miR-148b-3p, mmu-miR-149-5p, mmu-miR-152-3p, mmu-miR-155-5p, mmu-miR-15a-5p,
mmu-miR-17-5p, mmu-miR-181a-5p, mmu-miR-181b-5p, mmu-miR-183-5p, mmu-miR-190a-5p, mmu-miR-191-5p, mmu-miR-195a-5p, mmu-miR-199b-3p, mmu-miR-19b-3p, mmu-miR-1a-3p, mmu-miR-200a-3p, mmu-miR-200b-3p, mmu-miR-200c-3p, mmu-miR-204-5p, mmu-miR-205-5p, mmu-miR-206-3p, mmu-miR-20a-5p, mmu-miR-20b-5p, mmu-miR-210-3p, mmu-miR-214-3p, mmu-miR-219a-5p, mmu-miR-221-3p, mmu-miR-222-3p, mmu-miR-223-3p, mmu-miR-24-3p,
mmu-miR-26a-5p, mmu-miR-27a-3p, mmu-miR-297a-5p, mmu-miR-29a-3p, mmu-miR-29b-3p, mmu-miR-301b-3p, mmu-miR-30a-5p, mmu-miR-30d-5p, mmu-miR-30e-5p, mmu-miR-31-5p, mmu-miR-324-3p, mmu-miR-340-5p, mmu-miR-34b-5p, mmu-miR-362-5p, mmu-miR-370-3p, mmu-miR-375-3p, mmu-miR-425-5p, mmu-miR-429-3p, mmu-miR-449a-5p, mmu-miR-451a, mmu-miR-455-3p, mmu-miR-466h-5p, mmu-miR-494-3p, mmu-miR-503-5p, mmu-miR-511-3p,
mmu-miR-541-5p, mmu-miR-709, mmu-miR-758-3p, mmu-miR-7b-5p, mmu-miR-9-5p, mmu-miR-92a-3p, mmu-miR-93-5p, mmu-miR-96-5p
